Curated Gene Ontology annotations of one organism
Evidence codes: EXP inferred from experiment; IDA direct assay; ISS sequence or structural similarity

chloroplast (cellular component, GO:0009507)
- F8H-1 (Flavonoid 8-hydroxylase 1, chloroplastic): located in, IDA PMID:25139498
- F8H-2 (Flavonoid 8-hydroxylase 2, chloroplastic): located in, ISS

cytoplasm (cellular component, GO:0005737)
- F8H-1: located in, IDA PMID:25139498
- F8H-2: located in, ISS
- F7ODM1 (Oxoglutarate-dependent flavonoid 7-O-demethylase 1): located in, ISS

R-linalool synthase activity (molecular function, GO:0034008)
- LIS (R-linalool synthase, chloroplastic): enables, EXP PMID:15516500

apigenin 7-O-methyltransferase activity (molecular function, GO:0102529)
- FOMT2 (Flavonoid 7-O-methyltransferase 2): enables, EXP PMID:22923679
- FOMT1 (Flavonoid 7-O-methyltransferase 1): enables, EXP PMID:22923679

apigenin-7,4'-dimethyl ether 6-hydroxylase activity (molecular function, GO:0102534)
- F6H (Flavonoid-6-hydroxylase): enables, EXP PMID:23184958

cinnamyl-alcohol dehydrogenase activity (molecular function, GO:0045551)
- CAD1 (Cinnamyl alcohol dehydrogenase 1): enables, EXP PMID:16150417

cirsimaritin 4'-O-methyltransferase activity (molecular function, GO:0102625)
- FOMT3 (Flavonoid 4'-O-methyltransferase 3): enables, EXP PMID:22923679
- FOMT5 (Flavonoid 4'-O-methyltransferase 5): enables, EXP PMID:22923679

coniferyl-alcohol dehydrogenase activity (molecular function, GO:0050268)
- CAD1: enables, EXP PMID:16150417

genkwanin 4'-O-methyltransferase activity (molecular function, GO:0102533)
- FOMT3: enables, EXP PMID:22923679
- FOMT5: enables, EXP PMID:22923679

genkwanin 6-hydroxylase activity (molecular function, GO:0102532)
- F6H: enables, EXP PMID:23184958

hydrolase activity (molecular function, GO:0016787)
- GES (Geraniol synthase, chloroplastic): enables, IDA PMID:14657409

ladanein 6-O-methyltransferase activity (molecular function, GO:0102535)
- FOMT4 (Flavonoid 6-O-methyltransferase 4): enables, EXP PMID:22923679
- FOMT6 (Flavonoid 6-O-methyltransferase 6): enables, EXP PMID:22923679

manganese ion binding (molecular function, GO:0030145)
- GES: enables, IDA PMID:14657409

monooxygenase activity (molecular function, GO:0004497)
- F8H-1: enables, IDA PMID:25139498
- F8H-2: enables, ISS

naringenin 7-O-methyltransferase activity (molecular function, GO:0102766)
- FOMT2: enables, EXP PMID:22923679
- FOMT1: enables, EXP PMID:22923679

protein homodimerization activity (molecular function, GO:0042803)
- EGS1 (Eugenol synthase 1): enables, IDA PMID:17912370
- GES: enables, IDA PMID:14657409

sakuranetin 6-hydroxylase activity (molecular function, GO:0102536)
- F6H: enables, EXP PMID:23184958

scutellarein 7-methyl ether 4'-O-methyltransferase activity (molecular function, GO:0102624)
- FOMT3: enables, EXP PMID:22923679
- FOMT5: enables, EXP PMID:22923679

scutellarein 7-methyl ether 6-O-methyltransferase activity (molecular function, GO:0102623)
- FOMT4: enables, EXP PMID:22923679
- FOMT6: enables, EXP PMID:22923679

eugenol biosynthetic process (biological process, GO:0042855)
- EGS1: involved in, IDA PMID:17912370; involved in, IDA PMID:16782809

flavonoid metabolic process (biological process, GO:0009812)
- F8H-1: involved in, IDA PMID:25139498
- F8H-2: involved in, ISS

geranyl diphosphate metabolic process (biological process, GO:0033383)
- GES: involved in, IDA PMID:14657409

Organism: Ocimum basilicum
